Precursor Cell Lymphoblastic Leukemia-Lymphoma
Homo sapiens, Harmonizome dataset CTD Gene-Disease Associations

disease cluster belonging to disease group cancer (Genetic Association Database)

Link: http://ctdbase.org/detail.go?type=disease&acc=MESH:D054198
Set type: disease
Association: gene-disease associations by manual literature curation
Measurement: association by literature curation

Genes (594):
MTHFR, MTRR, NSD2, ABL1, NAT2, HOXD4, CDK6, CYP1A2, CYP1B1, P2RY8, TP53, CYP2C8, CDKN2A, NQO1, PRDM14, ALL2, HCK, IDH1, ABCB1, BCR, ARID5B, IKZF2, XRCC1, EPHX1, KMT2A,
ARNT, NT5C2, CRLF2, CEBPE, IKZF1, PAG1, IKZF3, RB1, ALL1, CASP3, H2AX, BCL2, BAX, MYC, CDKN1A, TYMS, CASP8, PARP1, AKT1, FAS, GSTM1, TNF, TOP2A, BCL2L1, JUN,
TNFRSF10B, CDKN1B, IL6, VEGFA, RELA, CASP9, GSTP1, TGFB1, ABCG2, SOD2, CYP3A4, PTGS2, VCAM1, ABCC1, IGFBP3, TNFSF10, F3, ERBB2, CDK2, ABCC3, GADD45A, RAD51, MCL1, XIAP, NPPB,
CDK1, PRC1, CXCL10, HIF1A, CAT, IFNG, MPO, NR3C1, ATF3, CASP2, STAT1, DDIT3, TNFAIP3, ABCC2, CCL2, THBS1, IL1B, TFAP2A, IL4, BIRC2, PCNA, FOXO1, BIRC3, CCNE1, MAPK3,
BID, BRCA1, IL2, BIRC5, CASP7, VDR, CCNA2, MAPK1, MKI67, CCND1, PTEN, CHEK1, PPARG, COL1A1, CLU, CXCL8, FASLG, AR, TNFSF9, CXCL12, DUSP10, BUB1B, EPO, BBC3, SERPINE1,
CDKN3, TNFRSF10A, STAT3, CYP3A5, RRM2, ABCA1, VCAN, NFKB1, DUSP4, TAFA5, GPX3, UBE2C, TAP1, DUSP2, SRGN, CSF2, CCNB1, BTG2, ID2, IRF1, IGFBP5, ICAM1, RARB, CD44, CEBPB,
EP300, RPS6KB1, SQSTM1, DKK1, COL1A2, GCLC, MDM2, PLA2G4A, TNFSF11, LMCD1, PMP22, S100A8, FOS, SPP1, ID3, S100P, TFPI2, SERPINB2, ACTA2, BCL2L11, CDC25B, RFC3, IGF1, IER3, CFLAR,
ENC1, CCL3, KRT8, SRXN1, CCND3, SMAD2, NFKBIA, BECN1, LIF, PPP1R15A, EDNRB, INSIG1, MAP2K1, IL10, BAK1, NAMPT, NRP1, SGK1, AKAP12, IL5, PLAT, CXCR4, FSCN1, TLR4, F2R,
KLF2, TAGLN, CYCS, SP1, MGMT, KLK3, FKBP5, FGF2, CTSL, SESN1, H2BC21, CAV1, FDFT1, PMAIP1, CD14, CHI3L1, EGR1, SPARC, S100A9, ODC1, NBN, MMP9, PPARD, IL1A, FYN,
HMOX1, ALB, CAPN2, MT1X, CCL20, GFRA1, IGFBP4, PDGFB, TIMP1, CSRP3, BNIP3, EDN1, OGG1, IGFBP7, TNFRSF11B, ANXA2, MT1A, CSF1, NCF2, ADM, CDKN2C, MT2A, HSPD1, EGF, TERT,
FTH1, DFFA, PLPP2, DNMT1, IRS1, GSTT1, TXNIP, NOS3, EGFR, IL12B, MAPK14, MMP1, HSPA1B, GSN, TFPI, H1-2, CSTA, EIF4EBP1, MAOA, MYBL2, NFE2L2, CDC6, GDF15, XRCC5, BAD,
CITED2, LIG1, ATF5, MCM2, APP, BST2, GJA1, DPYD, MCM6, VIM, FHL1, IL12A, CCL5, MAP1LC3B, SDC2, HGF, LCN2, CDKN1C, PKP2, INHBA, DNAJB1, SREBF1, MUCL1, SDC1, SULF1,
C3, MCM7, GSK3B, IL17RB, NOS2, OSBPL10, LBP, ALDH1A1, BMP4, ABCB4, KPNA2, TYMP, ISG15, MMP3, FBN1, COL18A1, CA12, RUNX3, TGFBR3, CCL7, ST3GAL1, NASP, ST3GAL5, GPRC5A, HSPB1,
ALDH2, PRKCD, ERBB4, FBXO32, RELB, CD86, CASP1, PIK3R1, ASS1, BASP1, NAB2, PLAU, RAD50, CENPF, ABCC4, SORBS1, KAT2B, AGT, KLF5, UCP1, DOK4, EMP3, ARL6IP5, RGS2, TRIM2,
NR1I2, CEBPA, CASP6, ALDOC, CD68, ABCC5, TIMP3, STMN1, TP53I3, GPNMB, CDC25A, BUB3, CCL4, COL4A1, MTOR, THBD, GATA3, MMP2, CYBA, RAC1, RRM2B, BCL2L2, SMC4, TPD52L1, TUBB2B,
GFI1, MCM4, CCNG1, ANGPT2, OLFML3, KEAP1, SLC5A5, MCM5, PLK4, GRB10, ACKR3, SLC2A1, ITGAM, CSF3, HOXA5, CCNB2, HSPA8, CCN2, VLDLR, TMEM97, SLC22A5, CCNG2, UNG, CD36, IL1RN,
TGFB2, DIABLO, SRI, GPX1, S100A4, PTPRC, ENPP2, HDAC1, CD80, BTG1, KLF4, HMGB2, CD69, C1QA, TSC22D3, NFE2L3, INPP1, NFAT5, ZFP36L1, CCND2, E2F1, DNAJB9, NR1H3, MAP2K3, RPA3,
MSMO1, LGALS1, CTNNB1, IL24, TNFRSF9, CYP1A1, ATF4, SOD1, ATM, DUSP1, PF4, PHLDA2, FRMD4A, NCOA7, PTTG1, AURKB, CTNNAL1, DDIT4, FLT1, AQP3, GABARAPL1, GSTA1, ALAD, POR, ABLIM1,
RORA, LHB, MTHFD2, ITGA5, NES, IL4R, PRDX2, CP, PROS1, PRNP, DMD, LTBR, SELL, MAD2L1, F2, HACL1, H4C16, H4C3, PELI1, SNX10, RPS6, PDGFRB, NEDD9, IFIT1, XRCC6,
NFKB2, IMPDH2, NFE2L1, NR4A1, CEBPD, TUBB3, PPBP, FGF1, UGCG, WEE1, KIF2C, CFB, BCL6, LMNB1, FCGR2A, CD4, PMEPA1, GLUL, CSGALNACT1, MAPK8, MICB, NKD2, PECAM1, CLDN7, CAMK2N1,
DHRS2, SOX9, ADAMTS1, IFNB1, SPHK1, CDC20, SMAD3, TAT, AKT2, RARA, CASP10, TNFRSF1A, PLA1A, CDCA7, SKP2, CXCR6, ESR1, FSHB, SCD, BCL2A1, GDNF, RBM17, AMFR, ACTN1, GADD45B,
TGM2, TLR2, IRS2, KIT, SLC7A11, ID1, CEBPZ, HADH, NUSAP1, HLA-DRA, TP73, SPON1, ANGPTL4, BUB1, GAPDH, CYP11A1, BAG3, HPSE, F8, ANXA1, CD38, MAP2K6, MYD88, MSH2, PDCD4,
SLC7A14, IL18, ZNF552, SP110, SLC7A5, ALDH3A1, DCN, DNAJB4, BRCA2, CXCL9, ATP1B1, APOE, CHEK2, FPR1, CDKN2B, IFITM1, KIF20A, CYP19A1, FANCL, POLD3, ANKRD1, BCHE, CTSH, MELK, CXCL5,
SYTL1, HRAS, GHR, HSF1, CXCL2, MT1G, IL13RA1, C5, GTSE1, PDE4B, ISG20, CPS1, LUM, PROCR, HLA-DRB5, PLAUR, H2BC12, HES1, LARP6
